Disease: hyperprolinemia type 2
Species: Drosophila melanogaster
Database: Alliance of Genome Resources disease annotations
Description: A hyperprolinemia that has material basis in homozygous or compound heterozygous mutation in the pyrroline-5-carboxylate dehydrogenase gene on chromosome 1p36.
Identifier: DOID:0080543
Synonyms: 1 alpha pyrroline-5-carboxylate dehydrogenase deficiency; 1-pyrroline-5-carboxylate dehydrogenase deficiency; deficiency of pyrroline-5-carboxylate reductase; HPII; hyperprolinemia type II; HYRPRO2
Parent terms: is a autosomal recessive disease; is a hyperprolinemia
Evidence codes: IEA electronic annotation

Associated genes (3):
- P5CDh1 (delta-1-Pyrroline-5-carboxylate dehydrogenase 1): implicated, CEA (PBac{WH}P5cdh1<f04633>) PMID:21168532 | implicated via orthology, IEA based on ALDH4A1 (Hsa), Aldh4a1 (Mmu)
- CG6661 (uncharacterized protein): implicated via orthology, IEA based on ALDH4A1 (Hsa), Aldh4a1 (Mmu)
- P5CDh2 (delta-1-Pyrroline-5-carboxylate dehydrogenase 2): implicated via orthology, IEA based on ALDH4A1 (Hsa), Aldh4a1 (Mmu)
